# post-transcriptional gene silencing

Organism: Dictyostelium discoideum
Source: Gene Ontology annotations
Aspect: biological process
Evidence codes: IMP mutant phenotype

The inactivation of gene expression that occurs after transcription.

Genes annotated directly (2):
- rrpC (RNA-directed RNA polymerase): acts upstream of or within, IMP (has input DDB_G0267258; has input DDB_G0267260; has input DDB_G0267338) PMID:24369430
- agnA (argonaut-like protein): involved in, IMP PMID:25352599

Further genes annotated to more specific terms (7):
agnB, agnC, agnD, agnE, drnB, rrpA, sid1

Identifier: GO:0016441
Synonyms: posttranscriptional gene silencing; PTGS
Parent terms: is a post-transcriptional regulation of gene expression; is a negative regulation of gene expression
Child terms with annotated genes: regulatory ncRNA-mediated post-transcriptional gene silencing (9); global gene silencing by mRNA cleavage (1)
